microRNA set: UAAUAGU
Species: Homo sapiens
Database: miEAA, miRBase Seed family mature

microRNAs (1):
- hsa-miR-633
